Organism: Homo sapiens
Source: Enrichr library PFOCR Pathways 2023
Set type: genes read from a pathway figure of a published paper
Resource: https://pfocr.wikipathways.org/

Genes (9):
MDM2, BAD, PDK1, TSC2, RICTOR, TSC1, GSK3B, PTEN, RHEB

Gene set: PMC2759177 F3
Study: PMC2759177
